microRNA set: GO0035065 regulation of histone acetylation
Species: Homo sapiens
Database: miEAA, miRWalk GO mature

microRNAs (10):
- hsa-let-7b-5p
- hsa-miR-1-3p
- hsa-miR-122-5p
- hsa-miR-1229-3p
- hsa-miR-138-5p
- hsa-miR-192-5p
- hsa-miR-215-5p
- hsa-miR-24-3p
- hsa-miR-26b-5p
- hsa-miR-615-3p
